Organism: Homo sapiens
Source: DoRothEA, low-confidence levels D and E
Confidence scale: A (highest, curated) to E (lowest, predicted from motifs or co-expression)

Confidence E, positive mode of regulation (194):
TBL1XR1, IL7, RASSF5, FCHO2, NCOA2, ANKRD18A, HSPA4L, GAN, PATJ, ZDHHC20, MARCHF7, ARHGAP12, KIAA1958, CASP1, STON2, RELCH, PLEKHA7, ZNF138, BRWD1, ZMYM4, MTAP, SUSD4, ZNF654, BTBD8, RNF141,
EPG5, PTPN4, DENND1B, RNF217, CPEB3, TMEM154, FBXO3, TNRC6B, OSBPL3, TP63, RTKN2, TP53INP1, ZNF678, PLEKHA8, STYK1, SESN1, ARHGAP32, ZBTB1, FAM135A, ZKSCAN1, DTX2, DENND11, TRPS1, MPZL3, FBXW7,
PYHIN1, IPMK, MAST4, EOMES, DDI2, ZNF675, ARID2, BRD8, LPAR6, WNT7B, NIPAL3, STRN, MAP3K1, DYRK2, RFFL, EPB41L4A, NT5C2, PLCH2, RAB27B, RALGPS2, ZNF431, GPD2, PHC3, LCORL, C15orf62,
ERCC6, LCOR, NR6A1, MORC3, MPZL2, EML2, OSBPL2, TUT7, GRAMD1C, KLF5, ATXN2, NSD3, ZNF714, LRRC1, CCDC186, RNF146, ETNK1, MAL2, KLF12, TTC22, BTN3A2, MAB21L3, UBN2, MCM9, DLG1,
ARAP2, ERMP1, ZDHHC13, PROM2, CHD6, PHF6, SUDS3, BCL11B, CGN, ATP10B, ZBTB44, ARK2N, BORCS5, RFX7, TAB3, LRBA, FAR1, RASGRP1, DCP2, GOLGA6L9, EXPH5, PRKAA2, ARHGAP5, USP28, GLCCI1,
MED23, FBXO34, SS18, DENND2C, MBTD1, SMAD3, MTF2, TET2, PHIP, RCOR1, PUS10, SYNRG, GCNT3, STX17, PIGN, ATF7IP, ADAM10, CSNK1G1, CTNND1, CD2AP, CLINT1, MSI2, CAMK2D, WDR48, ZBTB5,
RSPH3, AKAP9, HELZ, SATB1, ZNF91, CMTR2, VRK2, SLC12A6, RAB11FIP1, ARFGEF1, ZNF430, RBM41, FAM3D, FRRS1, ZBTB37, SERINC5, IL2RG, ZBTB33, TMEM212, SH2D1A, STXBP5, ITGA2, MATR3, TMOD3, CRYBG1,
GRHL1, DUOX1, ATAD2B, ZMAT3, NPEPPS, BCL11A, PARD6B, ERLIN1, CLCN3, DUOXA2, ARID4B, ZDHHC21, PTBP3, SLC35F5, KLF8, MREG, LNX2, NFE2L2, APLF

Transcription factor: IKZF2 (IKAROS family zinc finger 2)
